Organism: Homo sapiens
Source: Human Protein Atlas

Genes (166):
EHHADH, UROD, SDS, PCBD1, HMGCLL1, FTCD, HACD3, CTH, CA14, TGDS, OGG1, TPI1, HAL, PTS, LTC4S, RNASE1, CYP1A2, HADHA, ASL, COQ4, HCCS, PTGIS, USB1, ADCY2, CA2,
PHYKPL, UROS, CYP1A1, DDT, PPCDC, ALKBH1, CA12, CA9, HACD1, ADCY3, HSD17B4, ACO1, FECH, GUCY2F, GUCY2C, GADL1, PCK2, TBXAS1, GUCY2D, CSAD, ENO1, RNASE2, ALAD, SCLY, DGLUCY,
GGCT, UXS1, ACMSD, GGCX, PLPP6, APIP, HACD2, CDYL, CA13, MLYCD, CA3, CHAC2, GSTM4, ALDOA, NEIL2, AMD1, ODC1, ADCY5, ADCY8, POLG, SGPL1, CA5B, ALOX12B, CYP17A1, GMDS,
GAD2, UROC1, FH, GLO1, TSEN34, ECHDC2, CA1, PM20D1, RSAD2, TKFC, URAD, HOGA1, UMPS, ADCY10, POLL, GUCY1B1, NTHL1, DERA, CLYBL, MGST2, HACL2, ETNPPL, ADCY9, TYW1B, NEIL3,
DDC, KYAT1, ECHDC1, NEIL1, PCBD2, ENO2, L3HYPDH, ENO4, MVD, RNASET2, AUH, PAM, SDSL, CA7, HTD2, DDTL, FAHD1, PDXDC1, ECHS1, ALOXE3, HACD4, SRR, ADSL, ALDOB, ADCY1,
MGST3, ADCY7, PCK1, CYP1B1, XRCC6, NPL, ENOSF1, ADCY4, GAD1, KYAT3, GUCY1A2, HDC, NPR2, CA6, POLB, ACOD1, TSEN2, CYP2S1, ENDOU, NAXD, FASN, HACL1, NPR1, CBS, ALDOC,
MOCS1, CA5A, CA4, GGACT, THNSL2, HMGCL, PAICS, CHAC1, RPS3, GUCY1A1, ACO2, ENO3, HMCES, PISD, TYW1, ADCY6

Gene class: Lyase
